Organism: Sus scrofa
Source: Gene Ontology annotations
Aspect: molecular function
Evidence codes: IEA electronic annotation

Genes annotated directly (2):
- BRD4 (bromodomain containing 4): enables, IEA
- DPF2 (double PHD fingers 2): enables, IEA

GO term: histone H4K16ac reader activity
A histone reader that recognizes a histone H4 acetylated at lysine 16.
Identifier: GO:0140046
Parent terms: is a histone H4 reader activity
